# hsa-miR-5010-5p

Organism: Homo sapiens
Source: DIANA-TarBase v9

Targets supported by HITS-CLIP (51):
SCG2, HUWE1, AP2A1, TNIP1, DHX9, CA8, ZNF385D, SUGT1, PRRC2A, HIPK2, ATXN7L3B, SRRM2, C3, SEMA6A, TIPARP, RNF213, HNRNPH3, NONO, ITPRID2, ARIH2, LYPLA1, PER2, APH1A, HECTD1, CCNT2,
LMO7, COL1A1, SERPINA1, STRN4, ZZEF1, CZIB, AFF1, PPP1R10, ANGPT2, DUSP8, NKTR, MTUS1, KLHL42, DSP, ANPEP, GOLGA4, CLMN, FXR2, CSDE1, PKIA, VBP1, MAP1B, SAMD4B, CD63, HNRNPD,
CYB561
